nuclei enlarged WBPhenotype:0001567
Caenorhabditis elegans, WormEnrichr library RNAi Phenotypes WormBase 2018

Set type: genes associated with a phenotype

Genes (93):
air-1 arf-5 atx-2 bud-31 cars-1 ccf-1 cdk-1 cgh-1 cki-1 cmd-1 cul-4 cyk-3 ddb-1 dlc-1 ect-2 eif-2Bdelta epi-1 etr-1 exoc-8 exos-9 F01G10.9 F29C6.1 F49C12.12 gars-1 gbf-1
ifet-1 ints-4 lam-1 lars-1 let-502 let-60 let-805 lpd-7 mcm-6 mdt-15 mrg-1 mrps-10 nhr-23 npp-10 npp-7 orai-1 par-2 pas-6 pbs-3 pbs-5 pcn-1 perm-3 pes-8 plc-1 prp-4
prp-8 puf-11 puf-3 pygo-1 rab-1 ran-1 rars-1 rnp-4 rnr-1 rnr-2 rpl-11.1 rpl-11.2 rpl-14 rpl-18 rpl-23 rpl-35 rpl-36A rpl-7 rpl-8 rpl-9 rpn-1 rpn-2 rpn-3 rpt-1 rpt-5
rrsr-1 rsr-2 sec-12 sec-16A.1 sftb-1 snfc-5 snr-1 spcs-3 sqst-5 syx-4 tads-1 teg-4 vha-1 vha-10 vha-2 vha-9 wee-1.3 Y54F10AR.1
